Relations of Homo sapiens BHLHA9 in curated interaction databases, through Pathway Commons

BHLHA9 interacts with BCL2L2 (IntAct/BioGRID) [PMID 32296183]; BCL2L2-PABPN1 (IntAct/BioGRID) [PMID 32296183]; GOLGA6L9 (IntAct/BioGRID) [PMID 32296183]; KIAA0753 (IntAct/BioGRID) [PMID 32296183]; KRT31 (IntAct/BioGRID) [PMID 32296183]; MCRS1 (IntAct/BioGRID) [PMID 32296183]; NECAB1 (IntAct/BioGRID) [PMID 32296183]; POMC (IntAct/BioGRID) [PMID 32296183]; PPP1R12C (IntAct/BioGRID) [PMID 32296183]; RNF125 (BioGRID) [PMID 32296183]; SAT1 (IntAct/BioGRID) [PMID 32296183]; STK16 (IntAct/BioGRID) [PMID 32296183]; TFIP11 (IntAct/BioGRID) [PMID 32296183].